Charcot-Marie-Tooth disease type 2D
Mus musculus, Alliance of Genome Resources disease annotations

A Charcot-Marie-Tooth disease type 2 that has material basis in mutation in the GARS1 gene.

Identifier: DOID:0110164
Synonyms: autosomal dominant Charcot-Marie-Tooth disease type 2D; Charcot-Marie-Tooth disease, axonal, Type 2D; Charcot-Marie-Tooth disease, neuronal, Type 2D; Charcot-Marie-Tooth neuropathy, type 2D; CMT2D
Parent terms: is a Charcot-Marie-Tooth disease type 2; is a autosomal dominant disease
Evidence codes: IEA electronic annotation; TAS traceable author statement

Associated genes (1):
- Gars1 (glycyl-tRNA synthetase 1): implicated, TAS (Gars1<Nmf249>) PMID:16982418; TAS PMID:31557132; TAS (Gars1<Nmf249>) PMID:22144914; 2 more | implicated via orthology, IEA based on GARS1 (Hsa), GRS1 (Sce), GlyRS (Dme)
